Organism: Homo sapiens
Source: ChEA3 tissue library, lymphatic
Content: genes co-expressed with the factor in samples of this tissue

Co-expressed genes (300):
SOWAHB, RBBP8NL, OR7E91P, GPRIN2, CDS1, FOXA1, UPK3A, PEG3, CYP2C58P, ADGRG6, PPM1H, RP11-241F15.1, OCLN, BNIP3P39, RP1-206D15.5, RPL31P20, SLC4A4, OR13K1P, ERBB3, AP1M2, TTC6, EPB41L4B, TMEM144, NUDT19P5, KLHL1,
ISM2, CDH1, RP11-255H23.5, STEAP2, RPL7L1P2, RP11-744O11.2, RP11-500K19.2, CMTM4, RP11-1J11.1, AR, MME, RP11-810K23.10, RP11-810K23.9, EFL1P2, SNX18P12, LDHAL6EP, BSNDP2, EEF1B2P8, C10orf62, OR8B2, ACOX1, SH3RF1, EPHA6, OR8D1, RANBP3L,
HTR2C, GULP1, HOXB13, NAALADL2, AC142525.1, RP11-299A16.1, MAGEA2, DSC2, RP11-745H7.1, CARS1P2, TMEFF2, IDH1, CYP2C19, CTC-830E23.1, ZNF519P3, FBXL17, ARHGEF26, RP11-1081M5.3, NADK2, PPFIA2, GAGE1, NDUFS5P1, FOLH1, OR11J2P, RPS26P5,
PRKD1, VDAC2P1, GRK1, NCAM2, FAT1, NF1P1, USP54, ZBBX, PLA2G4F, TP53TG3F, AKAP8P1, AC133551.1, RP11-498E11.2, COBL, BCAP31P1, NBEAP1, NF1P2, PKP3, TBL1XR1, RPL5P16, VCY, VCY1B, RP11-429A20.2, MAGEA3, USP43,
MAP7, ITPRID2, OR8F1P, GAGE12F, GAGE12G, SELENBP1, ISCA1P4, SLC30A4, PRAC1, RP11-419C19.3, DDC, RP11-512G4.1, OR11J5P, RP11-241F15.3, STEAP1, PDE10A, OR8B4, STXBP5L, NF1P9, POTEF, CNTNAP4, MTND1P21, LUZP2, RP11-137L10.5, SACK1A,
PPP3CA, LRRC31, RP11-20I6.1, UGT2B17, RP11-478B11.2, PTGFR, RNF224, RP11-476J6.1, RP11-928F19.3, MAGEA12, MAGEA6, RPL7P39, NEBL, FXYD3, CSAG1, RP11-678L1.1, IL1RAPL1, RP11-22C11.1, GTF2H2, GARIN6, IGHV1OR15-6, HOXC13, RAB6C, PRR15L, OR8B9P,
GPR158, CSMD1, TOX3, NETO1, ESRP2, FAAH, RLN1, DSEL, TMC4, OPRK1, PATE3, SLITRK3, ANK3, CFAP69, SNX18P2, CGN, PLEKHH1, CBS, RP11-32B5.2, CSAG4, GAGE12J, RP11-419C19.1, RP11-497H16.8, LRBA, POTEI,
OR8D2, RP11-12N13.2, AIDA, RP11-521A24.1, DEFB126, EDN2, SI, SDHDP1, NUDT12, HACD3, OR7E96P, CLDN7, LIN7A, MIA3, CPNE3, RP5-1046G13.2, ZNF663P, CYP2J2, OR52E7P, MANEA, FZD5, ACE2, GTF2IP3, ALDH6A1, MKRN2OS,
ZNF519P2, USP24P1, OR13H1, GRHL2, OR51A9P, TMEM125, RP11-566K19.11, DNASE2B, SYTL5, TMEM45B, THAP12P4, HMGN1P12, RP4-718P11.1, AC124312.1, RP11-241F15.10, ACER2, GAGE13, CTC-461H2.2, RP11-846F4.10, HNRNPA1P73, PSCA, MTCO3P38, RBMY2YP, DEUP1, HMGCS2,
GRHL1, PTPRR, ATP1B1, ELF5, ARL1, SLC38A4, RP11-533K9.3, AC009237.2, MTCO3P2, OR1AA1P, EVPL, PROM2, FAHD2P1, RP11-566K19.8, HSPA8P13, ARG2, AC003989.3, RP11-439M15.1, PHF2P2, NIPSNAP3A, CDC42EP3P1, CHPT1, TNFRSF19, PRAC2, STX19,
CDRT15P10, CLDN4, PAGE1, MAGEA5P, ENTPD5, GFPT1, TDRD1, OR10D3, RP11-341B24.3, RP11-536C10.26, TP53TG3B, DBT, CRB3, RP11-1267H10.4, MNX1, NOP56P2, MAOA, BNIP3P8, OR8B1P, AL138706.1, LRRC8E, RPL12P20, PCDHGB1, AC008132.14, CLDN12,
RP11-30B1.1, RP11-548K12.3, NRSN1, MTND4P17, IGFBP3, PTPN20CP, CTC-535M15.1, CFAP276, SACK1H, NIPAL1, BDP1, PCDHB5, RP11-84C10.1, MAGEA8, KDM6A, FOLH1B, TMEM52, SPINT1, DHRS2, GLYATL1, KCNN2, SVIP, RP11-1267H10.3, ARFGEF3, OR8B6P

Transcription factor: TBX3 (T-box transcription factor 3)
